Organism: Homo sapiens
Source: Harmonizome dataset MW Enzyme Metabolite Associations
Set type: metabolite
Association: protein-metabolite associations from low-throughput or high-throughput metabolomics studies
Measurement: association by data aggregation

Genes (8):
- GPX1 (glutathione peroxidase 1)
- GPX2 (glutathione peroxidase 2)
- GPX3 (glutathione peroxidase 3)
- GPX4 (glutathione peroxidase 4)
- GPX7 (glutathione peroxidase 7)
- GPX8 (glutathione peroxidase 8 (putative))
- GSR (glutathione-disulfide reductase)
- PRDX6 (peroxiredoxin 6)

Gene list: Oxidized glutathione
Link: https://www.kegg.jp/entry/C00127
